tonsil squamous cell carcinoma
Homo sapiens, Alliance of Genome Resources disease annotations

A tonsil cancer that has material basis in squamous cells.

Identifier: DOID:0050920
Synonyms: tonsillar squamous cell carcinoma
Parent terms: is a pharynx squamous cell carcinoma; is a tonsil cancer
Evidence codes: IEP expression pattern

Associated genes (1):
- FGFR3 (fibroblast growth factor receptor 3): marker, IEP PMID:30061236
